Organism: Homo sapiens
Source: ChEA3 tissue library, prostate
Content: genes co-expressed with the factor in samples of this tissue

Co-expressed genes (300):
CATSPER1 PLPP7 CYP26A1 VEGFB OCM SLC46A2 RP11-383J24.2 RP11-252I14.1 RP11-89B16.2 SOD1P3 RP3-344J20.1 TRBV23-1 LCN1 GIMAP3P TRBJ2-7 RP1-281H8.3 RP11-1134I14.6 AC034198.7 LCE2C CTD-2197M16.1 NPPB RP3-492P14.2 OR10AH1P HMHB1 GDF2
RP3-455E7.1 TRPC2 PHB1P7 RP11-507K13.6 RPL23AP15 OR2AT1P UBA52P5 SCGB2A2 AC012362.3 PPP1R14BP5 OR52K1 GAS2L1P2 RP11-307I2.1 AC104650.1 GAL3ST3 RP11-249L12.1 RP11-47A17.2 CHST1 CICP22 FNDC1 OPN4 OR9Q1 AC006483.5 GDF6 CFAP144P1
RP11-369K16.1 ASPN GOLGA2P1 KRTAP5-9 SLCO6A1 HSPA8P11 MTCO1P4 RP1-200G19.1 THBS2 ZAR1 LY6H TSGA10IP RP11-844G16.1 RP11-341D18.5 RP11-641C17.3 RP11-276H19.4 CALHM2 CRTAC1 AC104304.4 PHB1P5 CLPS CCIN RP11-374M1.9 PPM1AP1 AC005154.8
SPDYE19P TBATA RP9P CBLIF RNF152P1 RAPSN HNRNPA1P65 TTC4P1 CD14 RBM46 SCT EEF1GP8 MS4A4A C11orf42 PMS2P6 SPDYE17 RP11-81B10.2 DSPP EFEMP2 GGTA1P COL11A1 VIM MCCD1 HABP4 RP11-9E13.4
CTC-303L1.1 AC093698.1 GPIHBP1 NMUR2 KLHL2P1 PCOLCE COL8A2 PTPRCAP TNXA TSPAN4 TRBV28 AEBP1 APLNR F13A1 TUBB2BP1 CCDC3 PCDH12 FDCSP FOLR2 HBB CTSB LUZP6 ITGB5 SH2D3C C8orf58
RP11-19N8.2 LRRC15 LRRIQ4 CERCAM RASSF4 AC105052.1 WNT16 VSIR PLAC9 MARVELD1 MARCO SIT1 FBXO17 RPL29P19 SPARC RP11-79D8.2 OR7E125P HLA-DMA TYR HTRA1 AIF1 AC087650.1 RUSC2 RP11-229P13.27 AKR1E2
MUSK ADAMTS2 OLFML2B UBA52P6 RP11-154P18.2 KCNK7 STAB1 COL21A1 CAVIN1 RP1-13D10.2 RP11-62H7.2 COL1A2 FERMT3 CTHRC1 LSP1 MSR1 CD248 NLRP6 RP11-342F17.1 CFAP58 AC098614.2 RP3-395C13.1 AC108448.2 RHOG CD80
DPYSL2 FCER1G MXRA7 COL10A1 COL3A1 STING1 AQP1 SFRP4 PLXND1 RGS3 BRF2 OBP2A FCGR2B TRPC1 ADAMDEC1 GTF2IRD1P1 C11orf68 DDB2 COL12A1 ASS1P1 PRAMEF19 CSF1R HAPLN1 PTTG2 FGD3
RPS18P9 PDLIM2 HHEX SYDE1 PVRIG2P PHF19 FKBP9 PRTFDC1 SMPD4P1 RAB34 LY96 PHYHIP OR7E22P SORBS3 RP11-481H12.1 AMOTL2 APBB1 TMEM176B AKR1B1 RSPO3 MGLL PRELP PALD1 KCNK4 HLA-B
NDUFB4P11 GJA1 NAALADL1 SLCO2B1 FCGR3A HLA-DPB1 SLC67A1-AS HLA-DRA RP11-686D22.3 SLC15A3 CCDC152 GPNMB NOD1 SERPINH1 LOXL2 TNFRSF11B MS4A6A COL15A1 RP11-356C4.6 OR6L1P PGAM1P6 SLC39A13 RP11-529A4.7 HLA-DPA1 AL161905.1
SYNPO LOXL3 PPIC CAVIN3 SLAMF7 CPVL KIRREL1 UCHL1 FAM167A ANGPTL2 AF186192.5 KCNF1 PSMB8 FOXD1 ANTXR1 TRIP6 PPP1R3C TRAM2 HLA-A CDK9 FAM24B DKK3 ECM2 ITM2C ETV5
IFITM2 NRM SUSD1 PBX2 RP11-320P11.1 CXCL12 PGLYRP4 AIFM2 RPSAP47 RING1 ERAP2 CTD-2021A8.3 PDGFC AGPAT2 BDH2 WDR1 ZAN ARPC1B TTC31 LY6K AGER CNPY4 NFKBIE BARHL2 SPP1

Transcription factor: PRRX2 (paired related homeobox 2)
